ZNF782 (zinc finger protein 782)
Homo sapiens, ChEA3 tissue library, brain

Content: genes co-expressed with the factor in samples of this tissue

Co-expressed genes (300):
IQCJ, SYNE1, CNTNAP5, TTN, GXYLT1P3, NAV3, CTD-2117L12.3, AC134915.1, VPS13C, KIAA1328, FAM241A, BLOC1S6, NEDD4, AC093698.4, PCLO, AP000769.1, LRP1B, LRRC7, RYR2, KPNA5, ATP9B, UNC80, HERC1, ADGRB3, C4orf50,
MYCBP2, TMEM45A, RPAP2, GRIA2, TBC1D8B, DMD, CCDC144A, DPY19L2P1, SULT1B1, ERC2, ZNF483, ANKRD36BP2, CSMD3, CSMD1, MIPOL1, BTBD8, FAM228B, SMG1P1, NOPCHAP1, EPHA6, ADAMTSL3, RP11-556G22.1, FRK, NBEA, FMN1,
CCDC125, HYDIN2, FSIP2, CCDC144BP, MAGI2, CTB-127M13.1, WDPCP, DST, NRXN1, DGKI, FABP7P1, CSRNP3, KYNU, GRIN2B, TMEM212, DLGAP2, PCDH9, BLTP1, STXBP5L, ADAM32, ASTN2, RYR3, SLC4A10, MACF1, DOP1A,
SNX18P3, BSPH1, PPFIA2, CFLAR, KALRN, ARHGAP21, BDP1, ANKRD20A3P, ODF2L, RAC1P7, CFAP54, FBXO15, UBR3, PCM1, OTOGL, ZNF638, ANK2, DMXL2, MAP2, ANKRD36C, GRIK2, ARHGEF12, RALGAPA1, NTRK3, NFAT5,
TDRD5, PLCB1, KCNMA1, FTO, RP11-10G15.4, SOD2, ARAP2, ATXN3, NSFP1, ANKRD36, PAK3, DNAH7, CDKL5, AL596220.1, UNC79, RPL39P29, SMG1, ANKRD36B, RIMS1, SLC4A8, HOMER1, VPS13D, TAOK1, TNIK, USP17L11,
NRSN1, RP11-96J15.1, WDFY3, RGPD6, CACNB4, PDE4DIP, GOLGB1, VPS13A, SMG1P3, CACNA1E, CPLANE1, GRM5, SLC8A1, MCF2L2, KCNH1, FUT9, SLC22A24, SZT2, COL24A1, USP32, CCSER1, FAT3, MYO9A, ALMS1, KCNB1,
CYB5R4, CHD6, DLG2, EPB41L2, TNRC18P1, AKT3, RP5-926E3.1, XAF1, ARID1B, AL023806.1, TRPC5, UBE3A, NALCN, AC098826.5, ARHGAP20, SCN8A, GUCY1A2, MYO5A, VPS13B, TMEM132B, CCDC88A, OR4A10P, WDR74, LMO7, RGPD8,
MRTFB, SGIP1, ERICH3, IMPDH1P11, CTD-2146O16.1, DMXL1, CIT, MDN1, CHD9, INTU, CACNA2D3, SMARCA2, FAM135B, SHC3, ZDBF2, ANK3, MAN1A2, BRAF, R3HDM1, MDGA2, NETO1, GRIA3, GRM7, SCN1A, SNX18P8,
CYSLTR1, ZDHHC23, DPY19L2P2, LRRTM2, DNAH6, MORC4, DOCK4, AKAP11, GCC2, PEG3, SAMD12, B4GALNT2, TIGD1, GABRA4, FAM169A, CCDC7, ZNF471, CH17-472G23.4, JMJD1C, RIMS2, RP11-667F9.1, ATRNL1, REL, LYST, CCDC144CP,
C14orf180, SFT2D2, NF1, MYORG, RP11-536C10.3, KRTAP12-2, OR7E157P, APC, SCN2A, STXBP5, USP17L24, USP17L25, USP17L26, FAM153B, SPTBN1, LRFN5, CACNA1C, ASH1L, FRY, DNAJC10, RP11-47I22.4, CCPG1, ZSCAN30, HIVEP2, KSR2,
ARHGAP5, CDH18, CAPS2, LINGO2, NRG3, MTUS2, TRPS1, SYT16, ERBIN, PTPRT, ROCK2, PTPN4, FRMPD4, RP6-60B16.1, AC000041.8, NEK10, RIMBP3, USP17L2, ZBBX, RABGAP1L, ZNF37BP, AHI1, ERBB4, WDR17, CDH9,
IL1RAPL1, KCTD16, EXOC6B, BMS1P1, HECW2, ACOT11, ERVW-1, RP11-266K4.1, RP11-131J4.12, DZIP3, MED12L, TMOD2, RASEF, JAKMIP1, MLIP, SHISA9, CLASP2, HLA-DQA1, RP11-118G23.4, FAM153A, KCNS2, ZNF519, TANC2, FLRT2, ZNF831
